# hsa-miR-548v

Organism: Homo sapiens
Source: DIANA-TarBase v9

Targets supported by CLASH (1):
- SLC16A9 (solute carrier family 16 member 9)

Targets supported by PAR-CLIP (53):
- BCL2L11 (BCL2 like 11)
- BTAF1 (B-TFIID TATA-box binding protein associated factor 1)
- CANX (calnexin)
- CBLL1 (Cbl proto-oncogene like 1)
- CCT5 (chaperonin containing TCP1 subunit 5)
- CDK5R1 (cyclin dependent kinase 5 regulatory subunit 1)
- CHCHD1 (coiled-coil-helix-coiled-coil-helix domain containing 1)
- CTC1 (CST telomere replication complex component 1)
- DDIT4 (DNA damage inducible transcript 4)
- DDX6 (DEAD-box helicase 6)
- DYNC1LI2 (dynein cytoplasmic 1 light intermediate chain 2)
- EXTL3 (exostosin like glycosyltransferase 3)
- FOXA1 (forkhead box A1)
- FRMPD2 (FERM and PDZ domain containing 2)
- GUF1 (GTP binding elongation factor GUF1)
- H2AC13 (H2A clustered histone 13)
- HIVEP1 (HIVEP zinc finger 1)
- HNRNPH1 (heterogeneous nuclear ribonucleoprotein H1)
- IST1 (IST1 factor associated with ESCRT-III)
- MBNL1 (muscleblind like splicing regulator 1)
- MCL1 (MCL1 apoptosis regulator, BCL2 family member)
- MDGA1 (MAM domain containing glycosylphosphatidylinositol anchor 1)
- MYLIP (myosin regulatory light chain interacting protein)
- NR3C1 (nuclear receptor subfamily 3 group C member 1)
- NUP43 (nucleoporin 43)
- OBI1 (ORC ubiquitin ligase 1)
- ORMDL1 (ORMDL sphingolipid biosynthesis regulator 1)
- PDIK1L (PDLIM1 interacting kinase 1 like)
- PDZD8 (PDZ domain containing 8)
- POGZ (pogo transposable element derived with ZNF domain)
- PTBP3 (polypyrimidine tract binding protein 3)
- RAB18 (RAB18, member RAS oncogene family)
- RNF213 (ring finger protein 213)
- RSRC2 (arginine and serine rich coiled-coil 2)
- SHLD2 (shieldin complex subunit 2)
- SLC7A5 (solute carrier family 7 member 5)
- SRSF2 (serine and arginine rich splicing factor 2)
- STMN1 (stathmin 1)
- SYBU (syntabulin)
- TMEM168 (transmembrane protein 168)
- TMEM245 (transmembrane protein 245)
- TMEM70 (transmembrane protein 70)
- TRPS1 (transcriptional repressor GATA binding 1)
- WEE1 (WEE1 G2 checkpoint kinase)
- YWHAB (tyrosine 3-monooxygenase/tryptophan 5-monooxygenase activation protein beta)
- ZBTB10 (zinc finger and BTB domain containing 10)
- ZEB2 (zinc finger E-box binding homeobox 2)
- ZFP30 (ZFP30 zinc finger protein)
- ZFP36 (ZFP36 zinc finger CCCH-type)
- ZKSCAN1 (zinc finger with KRAB and SCAN domains 1)
- ZNF367 (zinc finger protein 367)
- ZNF431 (zinc finger protein 431)
- ZNF644 (zinc finger protein 644)
